Organism: Homo sapiens
Source: miEAA, miRPathDB GO Biological process mature

microRNAs (11):
hsa-miR-101-3p, hsa-miR-125a-5p, hsa-miR-146a-5p, hsa-miR-152-3p, hsa-miR-155-5p, hsa-miR-200a-3p, hsa-miR-200a-5p, hsa-miR-223-3p, hsa-miR-29b-3p, hsa-miR-486-5p, hsa-miR-9-5p

microRNA set: osteoclast differentiation
